FMN transmembrane transporter activity
Drosophila melanogaster, Gene Ontology annotations

Enables the directed movement of flavine mononucleotide (FMN) from one side of a membrane to the other.

Identifier: GO:0044610
Synonyms: flavine mononucleotide transmembrane transporter activity
Parent terms: is a nucleotide transmembrane transporter activity; is a carbohydrate derivative transmembrane transporter activity
Aspect: molecular function
Evidence codes: IBA biological aspect of ancestor

Genes annotated directly (1):
- PMP34 (Peroxisomal Membrane Protein 34): enables, IBA
